# AL589743.1

Organism: Homo sapiens
Source: miEAA, NPInter mature

microRNAs (4):
- hsa-miR-412-3p
- hsa-miR-452-3p
- hsa-miR-4676-3p
- hsa-miR-892c-3p
